Organism: Mus musculus
Source: Mouse Genome Informatics, Mammalian Phenotype annotations of single-gene genotypes

Genes whose perturbation gives this phenotype (2):
- Shh (sonic hedgehog signaling molecule): Shh<tm1Chg>/Shh<tm1Chg> PMID:12231626
- Six1 (sine oculis-related homeobox 1): Six1<tm1Kwk>/Six1<tm1Kwk> PMID:14695375

Phenotype: absent vestibulocochlear ganglion
absence of the group of neuron cell bodies associated with the eighth cranial nerve during embryogenesis; splits in later development to form the cochlear and vestibular ganglia
Identifier: MP:0004313
Parent terms: is a abnormal vestibulocochlear ganglion morphology
